Organism: Homo sapiens
Source: ChEA3, Enrichr query co-occurrence library
Content: the 300 genes that most often appear with the factor in gene lists submitted for enrichment analysis

Co-occurring genes (297):
NCOA3, EGR1, BHLHE40, TRAF3, PXDN, PDPK1, HOOK2, LRIG1, FEM1C, FOS, HHAT, KLF6, JUN, MELTF, NFIB, PITRM1, CTDSP2, CELSR1, FOXP1, SMAD3, HOOK1, MYC, TGIF1, EFNA2, POLR1B,
SOX4, RUNX1, POLR1G, CREB1, AURKB, CDKN1A, NFIA, ZFP36L1, CHD6, MRTFA, JARID2, SMAD7, LONP1, NR3C1, ZFHX3, BACH2, NCOR2, GNPDA1, CUX1, RREB1, DUSP12, PRNP, MEIS2, ETS2, VEGFA,
DDR2, ZMYND8, FOSL2, CCND1, TCF7L2, MEF2D, TEAD1, PKN1, PRKCSH, PIGU, BTG2, LCOR, GATD3, JUNB, STAT3, PIK3R1, NEDD4L, KLF13, TCF7L1, DNPEP, SP1, FANCA, KLF4, DDIT4, AHNAK,
SRCAP, RXRA, IRS2, TGFBR2, ETV5, ZMIZ1, NFE2L2, CEBPB, TRIB1, TCF12, FOXO3, THBS1, CCNG2, IVNS1ABP, ARID5B, HSPA8, PLPPR3, CHEK2, DUSP6, MYH9, KLF10, RBPJ, BCL2L11, FNDC3B, ATF3,
NFIL3, SP3, NAV2, DLEC1, CHD7, BRIP1, EPAS1, PTP4A3, RARA, HNRNPU, KLF3, PHLDA1, SATB1, ETS1, SMAD2, PBX1, ID3, SGK1, ZBTB7A, CITED2, ABHD2, NFIX, HSP90AA1, ATXN1, BTG1,
KLF9, FLNB, DYRK1A, SIK1, GSE1, NR4A2, FOXN3, RHOB, FOXO1, AFF1, GADD45A, TXNIP, NFIC, PRKCE, PMEPA1, ARID1A, LDLR, SOX9, SMAD4, MXI1, ITM2C, MAP4K4, AGO2, DPYSL2, MEIS1,
ID2, LAMC1, PBX3, IGF1R, IRF2BP2, TNS3, ACTN1, PGF, GTPBP4, POU2F1, BANP, SMIM29, ETV6, SMARCA2, EFNB2, HIF1A, GADD45B, NELL2, IRF1, FKBP5, LRRFIP1, TINAGL1, BCL6, TGFBR3, ZFP36L2,
ID1, MKNK2, UBTF, TNRC6B, DST, WSB1, E2F3, GRB10, STAT1, HECA, FOXK1, TRIO, PFKFB3, DHX8, MLF2, LPP, SH3PXD2A, INSIG1, SPRED2, MAX, NFYA, ZEB1, TLE4, ACTB, SP4,
NR4A1, IER5, RYBP, SLC38A2, HSPB1, PRDM1, GDF15, FOXN2, TNRC18, SOX11, SLC2A1, KIF1B, FGFR1, HIVEP2, EPRS1, CCND2, DNMT3A, TIAM1, SRF, SULF2, DMTF1, CHD9, MYB, MTSS1, HMGA1,
LMNB1, GTF2I, WNK1, RRM2, BMAL1, RORA, JUND, MRPS12, YY1, RBFOX2, ZNF148, SOCS3, EPHA4, SP2, TSC22D1, KDM4B, AUTS2, CLOCK, AKAP12, PRKCA, NRIP1, PTEN, CDK6, MAF, HBP1,
NR5A1, RERE, ATP2A2, FSCN1, FGFR2, CREM, CD9, SMARCA4, KHSRP, MAT2A, ZFP36, RCOR1, IGF2BP2, MCL1, WASF2, SMAD5, MYO10, SREBF2, ABCA1, CLIC4, SLC7A5, SQSTM1, BCL3, FZD9, EIF5,
ZSWIM6, ZHX2, TBL1XR1, SHB, SLC6A6, CADM1, BAZ1A, PLEC, CREBBP, SAMD4A, ITGA6, EZH2, TACC1, CDK19, ALCAM, TFRC, PPARD, LMNA, NR2C2, WEE1, SOCS2, BRCA1

Transcription factor: PKNOX1 (PBX/knotted 1 homeobox 1)
